Organism: Homo sapiens
Source: Harmonizome dataset NURSA Protein Complexes
Set type: protein complex
Association: protein-protein complex associations by identification of protein in complex recovered using IP-MS
Measurement: protein complex by immuno-precipitation followed by mass spectrometry

Genes (297):
MSH6 PMS2P3 WDR5 FEN1 HNRNPAB SNRPA1 RBMXL1 EIF4A1 HSP90AB1 EXOSC6 RFC1 CPSF7 ACIN1 GAPDH RPL21 LILRB2 PPP2R1A EIF4G1 ALDOA RAN TOP1 DDX50 HSPA6 EIF4A3 PLIN3
GTF3C1 KPNB1 HDAC1 PAICS RPL7A PRPF8 ACTA1 PSAT1 PRDX4 H1-1 PAXBP1 MATR3 PCBP2 FASN CCAR2 FTH1 RPL19 HNRNPH2 TARDBP HNRNPL ANLN RPLP0 PRPF6 PTBP1 VIM
SMN1 ISY1 RPS7 KHSRP HNRNPA1 YWHAZ DHX9 EXOSC4 HSPA4 MDC1 NOLC1 HSPA1B ZMAT2 DDB1 AHCY TFIP11 SNRNP200 PARP1 WDHD1 TPM2 SF3B1 ACTC1 RPL13 RAD50 RPL17P39
RPL6 PRPF3 EFTUD2 API5 SEPTIN7 YWHAG CCT8 DDX21 RCN1 FHL3 RSRC1 TRA2A RPS4Y1 PRDX1 CCT4 DDX23 MAP2K2 HCFC1 ANKRD62 DDX5 HSPA5 TUBA3E LDHA EEF1A2 EXOSC1
SMARCE1 ACTL6A RBM39 XRCC5 SNRPN RFC2 UBAP2L ALYREF CLIC1 ARGLU1 STRAP GTF2I CHD8 PRPF31 SF3A1 SEPHS1 EEF1G TCOF1 RPS6 NUCLEOLIN SET GPANK1 PPP2CA DDX52 GEMIN4
TBC1D4 RFC3 RPL8 NUDC PUF60 TUBB SMU1 RPS9 HNRNPR SF3B4 ICE1 PCBP1 PBRM1 PRPF19 MYH9 TAGLN2 MIOS SND1 SBF1 RBM15 THOC6 BUB3 ACTN4 NANS RPL11
TOP2A SF3A3 ANXA3 HSPA1L DDX3Y RPS3A HNRNPU SEPTIN9 YWHAE NUMA1 PSMD7 CCDC81 PRMT1 BRIX1 RPSA NOP58 DDX42 RPL3 ATAD2B SEPTIN2 HNRNPC GTF3C5 SMARCA4 ANXA2 EXOSC8
EEF2 EEF1B2P3 MIF4GD ESAM PKM VCP FLNA RPL13A LMNA USP39 SEPTIN6 NDRG1 GTF3C3 PGK1 PRPF38A RPL15 DDX17 RACGAP1 RPL10A TAF10 ILF2 SF3B3 CLASP1 LDHB SPTAN1
RPL18 MKI67 ENO1 WNK1 EEF1A1 ANXA1 TPR RPL7 ANP32E QSER1 TPI1 TUBB4B PGAM1 IK HSPB1 HNRNPK CDC5L TOP2B SEPTIN8 EIF2S1 HSPD1 MTHFD1 SNRNP40 DNTTIP1 PRDX2
NPM1 PRP4K RUVBL1 TRIM21 RBM23 TDRKH PSMB5 HNRNPD PRPF4 HNRNPF SF3B2 SRPK2 SERBP1 RRM2 EPRS1 PMS2 EXOSC10 NELFCD RPS2 SMARCB1 USP9X BCAS2 TKT CFAP20 SNRNP70
CD2BP2 EBNA1BP2 CCT5 POLDIP3 TUBA1B RPS3 CCT7 MLH1 H1-3 DHX15 GPI PRDX6 MFAP1 HSP90B1 EIF4ENIF1 SMARCC2 ENO3 H1-10 MARS1 CPSF6 SEPTIN10 HSPA8 DACT1 PPP1CC SART1
U2AF1 PSME3 FNBP4 ACTB EEF1D HSP90AA1 SFPQ CSRP1 SERPINB6 TTLL13 CLIP1 DSP RPS8 EIF4A2 GEMIN5 UBA1 RPL4 SCAF11 TPD52L2 YBX1 HNRNPA2B1 SLTM

Gene list: JQ008 (IK)
